# T cell receptor complex

Organism: Rattus norvegicus
Source: Gene Ontology annotations
Aspect: cellular component
Evidence codes: IBA biological aspect of ancestor; IDA direct assay; IEA electronic annotation; ISO sequence orthology; ISS sequence or structural similarity

A protein complex that contains a disulfide-linked heterodimer of T cell receptor (TCR) chains, which are members of the immunoglobulin superfamily, and mediates antigen recognition, ultimately resulting in T cell activation. The TCR heterodimer is associated with the CD3 complex, which consists of the nonpolymorphic polypeptides gamma, delta, epsilon, zeta, and, in some cases, eta (an RNA splice variant of zeta) or Fc epsilon chains.

Genes annotated directly (6):
- Alcam (activated leukocyte cell adhesion molecule): colocalizes with, ISS | part of, ISO
- Zap70 (zeta chain of T cell receptor associated protein kinase 70): part of, IEA; ISO
- Ceacam1 (CEA cell adhesion molecule 1): colocalizes with, ISS | part of, ISO
- Cd6 (Cd6 molecule): colocalizes with, IEA | part of, ISO
- Cd247 (Cd247 molecule): part of, IDA PMID:8409430; ISO
- Trat1 (T cell receptor associated transmembrane adaptor 1): part of, IBA; IEA; ISO

Genes annotated directly: part of, ISO (5):
- Apbb1ip (amyloid beta precursor protein binding family B member 1 interacting protein)
- Syk (spleen associated tyrosine kinase)
- Cd3e (CD3 epsilon subunit of T-cell receptor complex)
- Cd3d (CD3 delta subunit of T-cell receptor complex)
- Skap1 (src kinase associated phosphoprotein 1)

Further genes annotated to more specific terms (4):
AC109737.1, Cd3g, Igkc, Ptpn6

Identifier: GO:0042101
Synonyms: T lymphocyte receptor complex; T-cell receptor complex; T-lymphocyte receptor complex; TCR complex
Parent terms: is a plasma membrane signaling receptor complex
Child terms with annotated genes: alpha-beta T cell receptor complex (7)
